Structure: otolith organ
Species: Danio rerio
Database: Alliance of Genome Resources curated wild-type expression
Description: Cavitated compound organ that is a fluid filed chamber with  a maculae on one surface and associated otolith tethered to the maculae.
Identifier: ZFA:0000559
Synonyms: otolith organs
Parent terms: is a anatomical entity; is a cavitated compound organ; part of inner ear
Child terms with annotated genes: lagena (26); saccule (21); utricle (49); otolith (31)
Aspect: zebrafish anatomy

Genes expressed here (2):
- mgp (matrix Gla protein): (Larval:Day 4, immunohistochemistry) PMID:16458082; (Larval:Day 5, immunohistochemistry) PMID:16458082; 2 more
- fn1a (fibronectin 1a): (Larval:Day 5, RNA in situ)

Further genes annotated to more specific terms (72):
agr2, apoa1b, atoh1a, atp1a1a.4, atp2b1a, cabp1b, cabp2b, cahz, cdh11, cetp, cldna, clrn2, cnmd, cnrip1a, cnrip1b, coch, col2a1a, dre-mir-183, dre-mir-96, eef1a1a, elavl4, eno1a, eya4, foxj1a, foxj1b,
foxm1, gab1, gfi1aa, gfi1ab, gpc1a, gsdmea, gsdmeb, h2ax, hsp90aa1.2, mettl13, mir18a, myo7aa, ntrk2b, otofa, otog, otogl, otomp, otop1, otos, otos2, pax2a, pax5, phex, pkd1l1, plek,
pou4f1, ppp3r1a, ppp3r1b, pvalb9, serpina1, serpini1, sfrp5, si:ch211-80h18.1, si:ch73-368j24.7, slc1a3a, slc26a5, sox10, sox2, sox3, sparc, stm, tecta, tectb, trpv4, ucmaa, vcana, zgc:194210
